Disease: Klebsiella pneumonia
Species: Rattus norvegicus
Database: Rat Genome Database disease ontology annotations
Description: A bacterial pneumonia involving Klebsiella pneumoniae infection. Patients with Klebsiella pneumonia tend to cough up a characteristic sputum that is said to resemble red-currant jelly. Klebsiella pneumonia tends to affect people with underlying diseases, such as alcoholism, diabetes and chronic lung disease. The symptoms include high fever, rigors and pleuritic pain, and hemoptysis.
Identifier: DOID:13272
Synonyms: pneumonia due to Klebsiella pneumoniae; pneumonia due to Klebsiella pneumoniae (disorder)
Parent terms: is a bacterial pneumonia; is a Klebsiella Infections
Evidence codes: ISO sequence orthology

Genes annotated directly (9):
- Chit1 (chitinase 1): ISO PMID:29891554
- Cxcl15 (C-X-C motif chemokine ligand 15): ISO PMID:11207292
- Ifngr1 (interferon gamma receptor 1): disease progression, ISO PMID:38898888
- Ifngr2 (interferon gamma receptor 2): disease progression, ISO PMID:38898888
- Il23a (interleukin 23 subunit alpha): severity, ISO PMID:16157683
- Irak3 (interleukin-1 receptor-associated kinase 3): ISO PMID:20864681 | severity, ISO PMID:22729155
- Lcn2 (lipocalin 2): ISO PMID:19342674; ISO PMID:25234944 | ameliorates, ISO PMID:19342674 | exacerbates, ISO PMID:19342674; ISO PMID:25234944; ISO PMID:29633303
- Plac8 (placenta associated 8): severity, ISO PMID:17404296
- Trem1 (triggering receptor expressed on myeloid cells 1): disease progression, ISO PMID:24396044
